# pheromone sensitivity: increased (WHWLQLKPGQPMY)

Organism: Saccharomyces cerevisiae S288C
Source: Saccharomyces Genome Database phenotype annotations

Genes whose perturbation gives this phenotype (1):
- BCK2 (Bck2p): null, classical genetics PMID:7891677

Parent terms: is a pheromone sensitivity: increased
